Organism: Homo sapiens
Source: Enrichr library BioPlex 2017
Set type: proteins that physically interact with the named protein or belong to its complex
Resource: http://bioplex.hms.harvard.edu/

Genes (18):
ANAPC1, ANAPC16, ANAPC2, ANAPC4, ANAPC5, ANAPC7, CDC16, CDC23, CDC26, CDC27, DGKH, ERCC1, FAF1, PMPCA, STK24, STK26, TJP1, TJP2

Gene set: MAGIX
